Organism: Homo sapiens
Source: Gene Ontology annotations
Aspect: biological process
Evidence codes: IBA biological aspect of ancestor

Genes annotated directly (2):
- EXOSC10 (exosome component 10): involved in, IBA
- ZCCHC7 (zinc finger CCHC-type containing 7): involved in, IBA

GO term: nuclear polyadenylation-dependent snRNA catabolic process
The chemical reactions and pathways occurring in the nucleus and resulting in the breakdown of a small nuclear RNA (snRNA) molecule, initiated by the enzymatic addition of a sequence of adenylyl residues (polyadenylation) at the 3' end the target snRNA.
Identifier: GO:0071037
Parent terms: is a snRNA catabolic process; is a nuclear RNA surveillance
